# vesicoureteral reflux

Organism: Rattus norvegicus
Source: Rat Genome Database disease ontology annotations
Evidence codes: ISO sequence orthology; ISS sequence or structural similarity

A ureteral disease characterized by backward flow of urine from the urinary bladder into the ureter.

Genes annotated directly (44):
- Abcb11 (ATP binding cassette subfamily B member 11): ISO from ClinVar PMID:10579978
- Acadm (acyl-CoA dehydrogenase medium chain): ISO from ClinVar PMID:11346377
- Agtr1a (angiotensin II receptor, type 1a): ISO PMID:11819209
- Agtr2 (angiotensin II receptor, type 2): ISO PMID:11819209; ISO PMID:15470205
- Ar (androgen receptor): ISO from ClinVar PMID:20305676
- Arid1b (AT-rich interaction domain 1B): ISO from ClinVar PMID:22426309
- Asxl3 (ASXL transcriptional regulator 3): ISO from ClinVar PMID:25741868
- Cdkl5 (cyclin-dependent kinase-like 5): ISO from ClinVar PMID:25741868
- Chd7 (chromodomain helicase DNA binding protein 7): ISO from ClinVar PMID:16400610
- Cited2 (Cbp/p300 interacting transactivator with ED-rich tail 2): ISO from ClinVar PMID:25741868
- Col4a1 (collagen type IV alpha 1 chain): ISO from ClinVar PMID:17078022
- Csf1 (colony stimulating factor 1): ISO PMID:12110011
- Ddx3x (DEAD-box helicase 3, X-linked): ISO from ClinVar PMID:27159028
- Eya1 (EYA transcriptional coactivator and phosphatase 1): ISO from ClinVar PMID:16813606
- Flna (filamin A): ISO from ClinVar PMID:25741868
- Gabrg2 (gamma-aminobutyric acid type A receptor subunit gamma 2): ISO from ClinVar PMID:25741868
- Haao (3-hydroxyanthranilate 3,4-dioxygenase): ISO from ClinVar PMID:25741868
- Havcr1 (hepatitis A virus cellular receptor 1): ISO PMID:23200959
- Hecw2 (HECT, C2 and WW domain containing E3 ubiquitin protein ligase 2): ISO from ClinVar PMID:23545411
- Hoxa11 (homeobox A11): ISO from ClinVar PMID:35253374
- Huwe1 (HECT, UBA and WWE domain containing E3 ubiquitin protein ligase 1): ISO from ClinVar PMID:25741868
- Ifng (interferon gamma): ISO PMID:22906585
- Igf1r (insulin-like growth factor 1 receptor): ISO PMID:14760498
- Kansl1 (KAT8 regulatory NSL complex subunit 1): ISO from ClinVar PMID:25741868
- Kat6b (lysine acetyltransferase 6B): ISO from ClinVar PMID:25741868
- Lama1 (laminin subunit alpha 1): ISO from ClinVar PMID:28492532
- Mbtps2 (membrane-bound transcription factor peptidase, site 2): ISO from ClinVar PMID:25741868
- Med13l (mediator complex subunit 13L): ISO from ClinVar PMID:25741868
- Notch2 (notch receptor 2): ISO from ClinVar PMID:21378985
- Pgm1 (phosphoglucomutase 1): ISO from ClinVar PMID:19625727
- Pign (phosphatidylinositol glycan anchor biosynthesis, class N): ISO from ClinVar PMID:25741868
- Pigq (phosphatidylinositol glycan anchor biosynthesis, class Q): ISO from ClinVar PMID:16199547
- Pitx2 (paired-like homeodomain 2): ISO from ClinVar PMID:28492532
- Pkhd1 (PKHD1 ciliary IPT domain containing fibrocystin/polyductin): ISO from ClinVar PMID:25741868
- Sall1 (spalt-like transcription factor 1): ISO from ClinVar PMID:28492532
- Shank2 (SH3 and multiple ankyrin repeat domains 2): ISO from ClinVar PMID:25741868
- Six5 (SIX homeobox 5): ISO from ClinVar PMID:27657687
- Ski (Ski proto-oncogene): ISO from ClinVar PMID:28492532
- Smc3 (structural maintenance of chromosomes 3): ISO from ClinVar PMID:25741868
- Sox17 (SRY-box transcription factor 17): ISO from CTD; ISO from ClinVar PMID:25741868
- Tnxb (tenascin XB): ISO from CTD; ISO from ClinVar
- Ugp2 (UDP-glucose pyrophosphorylase 2): ISO from ClinVar PMID:25741868
- Upk3a (uroplakin 3A): ISS from MouseDO
- Wfdc17 (WAP four-disulfide core domain 17): ISO from ClinVar PMID:25741868

Genes annotated directly: ISO from ClinVar (12):
- Cfi (complement factor I)
- Deaf1 (DEAF1 transcription factor)
- Ebf3 (EBF transcription factor 3)
- Eftud2 (elongation factor Tu GTP binding domain containing 2)
- Ep300 (EP300 lysine acetyltransferase)
- Erf (Ets2 repressor factor)
- Kmt2a (lysine methyltransferase 2A)
- Kmt5b (lysine methyltransferase 5B)
- L1cam (L1 cell adhesion molecule)
- Msto1 (misato mitochondrial distribution and morphology regulator 1)
- Notch1 (notch receptor 1)
- Pura (purine rich element binding protein A)

Shown not to apply (1):
- Agtr2 : no association, ISO PMID:12187255

Further genes annotated to more specific terms (48):
Slc6a8 Gdf6 Man2b1 Dnhd1 Actg1 Tbx5 Slit2 Tfap2a Pkd2 Zng1a Chrna3 Vdr Rnf135 Gata3 Igdcc4 Tshz3 Zmym2 Tbl1x Lifr Mmp9 Sptbn4 Fat4 Mks1 Tbc1d1 Dchs1
Trps1 Cdon Timp1 Celsr3 Greb1l Setd2 Tbx6 Tmem67 Scaf4 Tbx18 Bmp7 Srgap1 Retreg1 Hspa1b Bmp4 Pkd1 Robo2 Nek8 Hspa1a Dstyk Pax2 Nrip1 Frem1

Identifier: DOID:9620
Synonyms: vesico-ureteral reflux; vesicoureteral reflux 1; VUR; VUR1
Parent terms: is a ureteral disease; is a bladder disease
Child terms with annotated genes: congenital anomalies of the kidney and urinary tract (53); Vesicoureteral Reflux 8 (1); Vesicoureteral Reflux 2 (1); Vesicoureteral Reflux 5 (1); Vesicoureteral Reflux 3 (1)
